Organism: Mus musculus
Source: Gene Ontology annotations
Aspect: molecular function
Evidence codes: IBA biological aspect of ancestor; IDA direct assay; IEA electronic annotation; IMP mutant phenotype; ISO sequence orthology

Genes annotated directly (1):
- Mpi: enables, IDA (occurs in cytosol; has input beta-D-fructofuranose 6-phosphate(2-); has output D-mannopyranose 6-phosphate(2-)) PMID:12122025; IDA PMID:1235912; IMP PMID:16339137; IDA PMID:204065; 8 more

GO term: mannose-6-phosphate isomerase activity
Catalysis of the reaction: D-mannose 6-phosphate = D-fructose 6-phosphate.
Identifier: GO:0004476
Parent terms: is a intramolecular oxidoreductase activity, interconverting aldoses and ketoses
